Organism: Mus musculus
Source: MSigDB 2026.2.Mm, Mammalian Phenotype Ontology

Members (8):
Ahr Ctsl Ttc7 Krt10 Krt2 Hr Gsdma3 Mpzl3

Gene list: MP_HYPERGRANULOSIS
increased thickness of the granular layer of the epidermis
Exact source: MP:0009600
